Organism: Homo sapiens
Source: Harmonizome dataset DisGeNET Gene-Disease Associations
Set type: disease
Association: gene-disease associations curated from genetic association studies
Measurement: genetic association by data aggregation from genome-wide association and other genetic association studies

Genes (9):
ABCD1, ALOX5, APOE, CD163, CHIT1, HP, MRC1, PFN1, TNF

Gene list: Cerebral Adrenoleukodystrophy
Link: https://www.disgenet.org/browser/0/1/0/C4684865
